ZNF317 (zinc finger protein 317)
Homo sapiens, ChEA3 tissue library, adipose

Content: genes co-expressed with the factor in samples of this tissue

Co-expressed genes (300):
FBXO21, CNOT9, METTL2A, MIMS1, SLC30A7, DR1, MMACHC, GPATCH2, WDR36, KBTBD7, SERAC1, CFAP157, FAM234B, SLC41A2, CDC42SE1, ZNF280B, ZNF284, ERCC4, DCLRE1C, STRIP2, SLX4IP, B3GAT2, DPF3, MIR1915HG, PPIL6,
MIA2, BCDIN3D, TBC1D7, ZNF578, RSRC1, WDR43, SHISA2, GBP1P1, CYCSP35, CTD-2062F14.2, SLC60A2P1, CELF5, ELAVL3, PGBD4, RP11-43P5.1, RPGRIP1, AC091493.1, LANCL3, RNASEH2B, INTS6, SPATA4, CDKL1, FGF8, KCNJ3, PPM1N,
TRIM59, ZNF836, VRK3, FGF18, PCDHB1, SDC3, GPR35, UBTFL9, ZNF66, TTC39C, LRRC37A, GJD2, SLC26A4, COA6, CACNA1A, MEMO1, TIMM50, CD3G, RP11-628J14.1, MRPS23, BPNT1, RP4-569D19.5, HSPA1B, RPS3AP46, DPP6,
GPR85, PCNX2, NMD3, EMX2, METTL9, SLC25A48, ZNF527, CCR4, RP11-473P24.2, STK31, HMGN1P14, ZSWIM1, MS4A10, RPS2P45, RAD51C, HNF1B, FAM76A, CTD-2369P2.10, NTNG1, EFR3B, SYCP3, KIAA1210, ZNF333, SPATA17, CNKSR2,
BROX, PAK3, HACE1, ALG14, SAMD12, RP11-93O17.2, KXD1, ZNF268, TOX4, RP11-334E6.2, BTBD9, GRM3, ZNF546, MYOG, SCYL3, PITX1, SHOX, ZNF100, DCUN1D3, C16orf54, CPNE5, PCDHB9, CELF4, MARVELD2, GRIN2A,
MARVELD3, ZNF70, CD47, SHROOM1, TIAL1, RNASEH1, MPZL3, CPEB1, LLNLF-187D8.1, PRRT2, RIPPLY3, SULT1A1, WNT3, TRIM72, PIGX, RP11-350G24.2, RBM41, SLITRK5, MYO15A, KIF3B, RP11-480O10.2, RAD52, ARL4A, ZNF652, MAFF,
KCNMB4, BMPR1B, KAT8, ZNF688, SRSF6, RP11-38O23.4, SYT12, PTGIR, MYO3B, PCSK6, IFT88, RBM23, ZDHHC2, GINS4, AFMID, SUZ12P1, LRRC4C, GDPGP1, ZNG1E, TRIM38, SCUBE1, ASB15, MALT1, SYT14, ZNF414,
VDAC1P8, PRCP, PPIAL4G, AC000367.1, SUSD6, ZNF570, ETFBKMT, RP11-354K4.1, FAM110B, RP5-994D16.11, ADNP, GPR157, PARD6B, HAUS5, ADH6, STAG2, OSBPL6, ZBTB20, CCNI2, CTSLP2, CEP97, FBXL17, AC073055.2, CDH7, DNMT3A,
STX3, SLC15A1, CDIN1, SENP2, NCALD, ANKS1B, CEP41, AC004076.9, USF1, ZNF286B, KAT7, RUNX3, RP11-101E3.5, GABBR2, STXBP4, CDKL4, B4GALT1, ARHGAP44, SKIDA1, MTHFD2P1, SEZ6L2, TNFSF13B, ZNF786, ARID3A, FANCD2,
ANK3, PSMC1P2, SRCIN1, RND2, RFC3, EEF1A1P33, U2AF1L4, RP11-571F15.3, AMER3, CNNM2, CNR2, ANKRD13D, ARGFXP1, RBBP5, ACVR2A, BAP1, KCNMB1, ADRB1, EEF1A1P25, RP11-217O12.1, H4C15, LPAR3, EGLN3, NKX3-1, GCNT4,
RP11-234A1.1, KICS2, PGAM5, NRBF2P5, MIP, ASAP1, RPS13P2, MIXL1, LRRC69, HEPACAM, ZNF285, TBR1, NUDT6, CYP51A1P2, NEUROD1, GP1BA, CENPQ, PDGFA, PCDH17, RPL7P10, FBXO33, TUBBP1, EEF1A1P14, NCAM1, RP11-423E7.1,
C10orf67, CD226, RP11-109N23.5, RP11-603J24.7, RP3-347M6.2, STPG2, RPS4XP13, RP11-451G4.2, TPI1P1, IL1RAPL1, MS4A2, LRRC19, MOGAT3, YBX2P1, TUBBP2, RP11-349G13.3, NT5DC3, MTRF1LP2, RP11-525E9.1, MEIOSIN, Z69890.1, PTGES3P3, RAP2C, MKI67P1, UBE2V1P9
